Fibroblast, Skin, Melanoma
Mus musculus, CellMarker 2.0

Cell Ontology: CL:0000057
Papers: Stroma remodeling and reduced cell division define durable response to PD-1 blockade in melanoma. Nature communications 2020 (PMID 32051401)
Tissue: Skin
Condition: Melanoma

Marker genes (86):
- Aox1 (aldehyde oxidase 1): experiment (PMID 32051401)
- Adamts2 (ADAM metallopeptidase with thrombospondin type 1 motif 2): experiment (PMID 32051401)
- Spock1 (sparc/osteonectin, cwcv and kazal-like domains proteoglycan 1): experiment (PMID 32051401)
- Prrx1 (paired related homeobox 1): experiment (PMID 32051401)
- Islr (immunoglobulin superfamily containing leucine-rich repeat): experiment (PMID 32051401)
- Prelp (proline arginine-rich end leucine-rich repeat): experiment (PMID 32051401)
- Eln (elastin): experiment (PMID 32051401)
- Rcn3 (reticulocalbin 3, EF-hand calcium binding domain): experiment (PMID 32051401)
- Col5a2 (collagen, type V, alpha 2): experiment (PMID 32051401)
- Tagln (transgelin): experiment (PMID 32051401)
- Vasn (vasorin): experiment (PMID 32051401)
- Cybrd1 (cytochrome b reductase 1): experiment (PMID 32051401)
- Lum (lumican): experiment (PMID 32051401)
- Palld (palladin, cytoskeletal associated protein): experiment (PMID 32051401)
- Adam33 (a disintegrin and metallopeptidase domain 33): experiment (PMID 32051401)
- C1ra (complement component 1, r subcomponent A): experiment (PMID 32051401)
- Papss2 (3'-phosphoadenosine 5'-phosphosulfate synthase 2): experiment (PMID 32051401)
- Tmem119 (transmembrane protein 119): experiment (PMID 32051401)
- Dcn (decorin): experiment (PMID 32051401)
- Thbs2 (thrombospondin 2): experiment (PMID 32051401)
- Amotl2 (angiomotin-like 2): experiment (PMID 32051401)
- Ltbp2 (latent transforming growth factor beta binding protein 2): experiment (PMID 32051401)
- Cd248 (CD248 antigen, endosialin): experiment (PMID 32051401)
- Mgst1 (microsomal glutathione S-transferase 1): experiment (PMID 32051401)
- Crispld2 (cysteine-rich secretory protein LCCL domain containing 2): experiment (PMID 32051401)
- Tpm2 (tropomyosin 2, beta): experiment (PMID 32051401)
- Pdgfra (platelet derived growth factor receptor, alpha polypeptide): experiment (PMID 32051401)
- Mmp2 (matrix metallopeptidase 2): experiment (PMID 32051401)
- Fbln1 (fibulin 1): experiment (PMID 32051401)
- Col6a3 (collagen, type VI, alpha 3): experiment (PMID 32051401)
- Gfpt2 (glutamine fructose-6-phosphate transaminase 2): experiment (PMID 32051401)
- Serpinf1 (serine (or cysteine) peptidase inhibitor, clade F, member 1): experiment (PMID 32051401)
- Msc (musculin): experiment (PMID 32051401)
- Col3a1 (collagen, type III, alpha 1): experiment (PMID 32051401)
- Fgf7 (fibroblast growth factor 7): experiment (PMID 32051401)
- Tpst1 (protein-tyrosine sulfotransferase 1): experiment (PMID 32051401)
- Mfap4 (microfibrillar-associated protein 4): experiment (PMID 32051401)
- Podn (podocan): experiment (PMID 32051401)
- Cpxm1 (carboxypeptidase X, M14 family member 1): experiment (PMID 32051401)
- Fbn1 (fibrillin 1): experiment (PMID 32051401)
- Pcsk5 (proprotein convertase subtilisin/kexin type 5): experiment (PMID 32051401)
- Nid2 (nidogen 2): experiment (PMID 32051401)
- Cxcl12 (C-X-C motif chemokine ligand 12): experiment (PMID 32051401)
- Cyp1b1 (cytochrome P450, family 1, subfamily b, polypeptide 1): experiment (PMID 32051401)
- Igf2 (insulin-like growth factor 2): experiment (PMID 32051401)
- Ccdc80 (coiled-coil domain containing 80): experiment (PMID 32051401)
- Cxcl14 (C-X-C motif chemokine ligand 14): experiment (PMID 32051401)
- Col6a1 (collagen, type VI, alpha 1): experiment (PMID 32051401)
- Lpar1 (lysophosphatidic acid receptor 1): experiment (PMID 32051401)
- Mfap5 (microfibrillar associated protein 5): experiment (PMID 32051401)
- Dpt (dermatopontin): experiment (PMID 32051401)
- Svep1 (sushi, von Willebrand factor type A, EGF and pentraxin domain containing 1): experiment (PMID 32051401)
- Col1a1 (collagen, type I, alpha 1): experiment (PMID 32051401)
- Rarres2 (retinoic acid receptor responder (tazarotene induced) 2): experiment (PMID 32051401)
- Abi3bp (ABI family member 3 binding protein): experiment (PMID 32051401)
- Olfml2b (olfactomedin-like 2B): experiment (PMID 32051401)
- Pdgfrl (platelet-derived growth factor receptor-like): experiment (PMID 32051401)
- Pcolce (procollagen C-endopeptidase enhancer protein): experiment (PMID 32051401)
- Mxra8 (matrix-remodelling associated 8): experiment (PMID 32051401)
- C3 (complement component 3): experiment (PMID 32051401)
- Scara3 (scavenger receptor class A, member 3): experiment (PMID 32051401)
- Pdgfrb (platelet derived growth factor receptor, beta polypeptide): experiment (PMID 32051401)
- C1rb (complement component 1, r subcomponent B): experiment (PMID 32051401)
- Ckap4 (cytoskeleton-associated protein 4): experiment (PMID 32051401)
- Antxr1 (anthrax toxin receptor 1): experiment (PMID 32051401)
- Col14a1 (collagen, type XIV, alpha 1): experiment (PMID 32051401)
- Ptgis (prostaglandin I2 (prostacyclin) synthase): experiment (PMID 32051401)
- Fhl2 (four and a half LIM domains 2): experiment (PMID 32051401)
- Col6a2 (collagen, type VI, alpha 2): experiment (PMID 32051401)
- F3 (coagulation factor III, tissue factor): experiment (PMID 32051401)
- Sulf1 (sulfatase 1): experiment (PMID 32051401)
- Thy1 (thymus cell antigen 1, theta): experiment (PMID 32051401)
- Acta2 (actin alpha 2, smooth muscle, aorta): experiment (PMID 32051401)
- Fbln5 (fibulin 5): experiment (PMID 32051401)
- Igfbp6 (insulin-like growth factor binding protein 6): experiment (PMID 32051401)
- Ccn2 (cellular communication network factor 2): reported as Ctgf; experiment (PMID 32051401)
- Olfml3 (olfactomedin-like 3): experiment (PMID 32051401)
- Col1a2 (collagen, type I, alpha 2): experiment (PMID 32051401)
- C1s2 (complement component 1, s subcomponent 2): experiment (PMID 32051401)
- Cldn11 (claudin 11): experiment (PMID 32051401)
- Lox (lysyl oxidase): experiment (PMID 32051401)
- C1s1 (complement component 1, s subcomponent 1): experiment (PMID 32051401)
- Igfbp5 (insulin-like growth factor binding protein 5): experiment (PMID 32051401)
- Plac9 (placenta specific 9): reported as Gm9780, Plac9a, Plac9b; experiment (PMID 32051401)
- Cpe (carboxypeptidase E): experiment (PMID 32051401)
- Fap (fibroblast activation protein): experiment (PMID 32051401)
